# positive regulation of protein sumoylation

Organism: Mus musculus
Source: miEAA, miRPathDB GO Biological process mature

microRNAs (1):
- mmu-miR-2861
